# sphingomyelin phosphodiesterase D activity

Organism: Sus scrofa
Source: Gene Ontology annotations
Aspect: molecular function
Evidence codes: IEA electronic annotation

Catalysis of the reaction: H2O + sphingomyelin = ceramide 1-phosphate + choline + H+.

Genes annotated directly (1):
- SMPD4 (sphingomyelin phosphodiesterase 4): enables, IEA

Identifier: GO:0050290
Parent terms: is a sphingomyelin phosphodiesterase activity
